# PMC9181267-mmc3.xls-FILTERED OLD-INFvsYOUNG-INF LUN-GSEA Name TOPORS

Organism: Homo sapiens
Source: Enrichr library Rummagene transcription factors
Set type: gene sets mined from supplementary tables of open-access papers
Resource: https://rummagene.com/

Genes (1379):
AADACL4, AAK1, ABAT, ABHD17A, ABRAXAS1, ACADL, ACAP1, ACE, ACHE, ACOD1, ACSBG1, ACSL5, ACSL6, ACTA1, ACTC1, ACTL6B, ACTR3B, ADAM17, ADAM23, ADAMTS1, ADAMTS10, ADAMTSL5, ADARB1, ADCYAP1R1, ADGB,
ADGRA1, ADGRB1, ADGRB3, ADGRE2, ADGRE5, ADGRL3, ADIPOQ, ADORA1, AGAP2, AGR2, AGTR1, AHCY, AHCYL2, AHI1, AK7, AK8, AKAP14, AKR1B1, AKR1D1, ALAS1, ALB, ALDH1A1, ALDH1A2, ALDH3B1, ALDOB,
ALDOC, ALPL, AMIGO1, AMPD3, AMTN, ANGPTL7, ANK3, ANKRD1, ANKRD29, ANKRD34A, ANKRD34C, ANKRD65, ANKRD66, ANKS1B, ANKS6, ANP32E, ANXA3, AP3B2, AP3S1, APBA2, APBB3, APC2, APLP1, APOA1, APOA2,
APOA4, APOB, APOC2, APOLD1, AQP2, AQP5, AREG, ARF4, ARF5, ARG2, ARHGAP30, ARHGAP45, ARHGEF1, ARHGEF18, ARL2BP, ARL6IP1, ARMC3, ARMCX4, ARPP19, ARPP21, ARRDC3, ARSB, ASB11, ASPH, ASPNAT,
ATCAY, ATOH8, ATP1A2, ATP1B1, ATP2B2, ATP2C2, ATP5F1D, ATP5MK, ATP5PB, ATP5PF, ATP6V0E2, ATP7B, AVPI1, AVPR1B, B3GALT2, B3GAT1, B3GNT2, B3GNT4, BAAT, BAIAP2L1, BAP1, BBS9, BCAN, BCKDHA, BCO2,
BEX4, BICD2, BICDL1, BICDL2, BLVRB, BMERB1, BPIFA1, BPIFB1, BPIFB4, BRI3, BRINP2, BRSK2, BST1, BTG2, C1QTNF2, C1QTNF6, C4A, C4B, C4BPA, C4B_2, CA11, CA12, CA3, CACNG3, CACNG4,
CACNG5, CACNG7, CADM2, CADM3, CADPS, CALB1, CALY, CAMK2B, CAMKV, CAMLG, CAMTA1, CAPSL, CARMIL2, CASKIN1, CAVIN3, CBLIF, CBLL1, CBLL2, CCDC13, CCDC136, CCDC180, CCDC39, CCDC74A, CCDC74B, CCDC78,
CCDC81, CCDC92B, CCK, CCL11, CCL13, CCL8, CCN1, CCN2, CCNO, CCR7, CD177, CD2, CD209, CD27, CD3D, CD3E, CD3G, CD4, CD44, CD55, CD5L, CD68, CD7, CDC42, CDC42EP3,
CDH23, CDHR3, CDHR5, CDK5R1, CDKL4, CELF3, CELF4, CEND1, CEP112, CES1, CES1P1, CES2, CETN2, CFAP100, CFAP126, CFAP161, CFAP184, CFAP206, CFAP221, CFAP251, CFAP263, CFAP43, CFAP44, CFAP52, CFAP57,
CFAP58, CFAP61, CFAP65, CFAP69, CFAP70, CFAP77, CFI, CH25H, CHCHD5, CHDH, CHGB, CHIC2, CHMP5, CHRNB2, CHST15, CINP, CITED2, CKMT2, CLCN2, CLDN15, CLDN23, CLEC3B, CLIC3, CLIP3, CLIP4,
CLSTN1, CLSTN3, CLTB, CLVS2, CNKSR2, CNNM1, CNNM2, CNR1, CNTN1, CNTN2, CNTNAP2, CNTNAP4, COG3, COL11A2, COL15A1, COL16A1, COL1A1, COL1A2, COL27A1, COL3A1, COL4A1, COL4A5, COL7A1, COL9A2, COMMD6,
COPE, COPS9, COQ7, CORO7, COX5B, COX6A1, COX7B, CPE, CPLX1, CPLX2, CPNE4, CPNE6, CPNE7, CPNE9, CPZ, CRB2, CRHR1, CRLF1, CRLF3, CRMP1, CROCC2, CSPG5, CSRP3, CST3, CTNNA2,
CTNND2, CTRB1, CTRB2, CTSE, CTSF, CTSG, CTSL, CTSV, CUX2, CXCL13, CXCL17, CXCR5, CYFIP2, CYP2F1, CYP2F2P, CYP2J2, CYP46A1, CYP4F3, CYP4V2, DACT1, DAD1, DAO, DAZAP1, DBN1, DCAF6,
DCLK1, DCXR, DDN, DEGS1, DGKA, DIRAS2, DISP2, DLG4, DLGAP1, DLGAP3, DLK1, DLX1, DNAAF11, DNAAF3, DNAAF6, DNAH1, DNAH10, DNAH11, DNAH12, DNAH17, DNAH3, DNAH5, DNAH6, DNAH9, DNAI1,
DNAI2, DNAI3, DNAI7, DNAJB13, DNAJC5, DNAJC6, DNAJC7, DNALI1, DNASE2, DOCK10, DOCK3, DOK4, DPH3, DPH3P1, DPM2, DPP10, DPP6, DPT, DPY30, DPYSL2, DRC11, DRC3, DRC7, DRD2, DRP2,
DUSP1, DUSP26, DUSP6, DYDC2, DYNC1I1, DYNLRB2, DYNLT1, DYNLT4, DYRK1B, E2F6, EBP, ECE1, ECHDC1, ECM2, ECT2L, EDIL3, EEF1A1, EEF1A1P5, EEF1A2, EEF1D, EEF1G, EFCAB6, EFHC1, EFHD1, EFNB1,
EFR3A, EGLN3, EGR1, EGR2, EIF2S2, ELANE, ELAPOR1, ELAPOR2, ELAVL2, ELAVL3, ELAVL4, ELFN2, ELMOD1, ELN, ELOVL4, ELOVL5, ELOVL7, ELP2, EMC1, EMC6, EMCN, EMID1, EML5, ENAH, ENKUR,
ENO1, ENO2, ENOX1, ENTPD4, EPB41, EPCAM, EPHA1, EPHA3, EPHB4, ERH, ERMN, ERP29, ERRFI1, ESPN, ESYT1, ETFRF1, ETNPPL, EVPL, EWSR1, EZH1, FABP1, FABP5, FABP5P3, FABP7, FADS6,
FAIM2, FAM131B, FAM162B, FAM163B, FAM171B, FAM216B, FAM219A, FAM234B, FAM81B, FAR2, FBLN5, FBP1, FBXL16, FBXO41, FBXO6, FCGBP, FCGRT, FCMR, FERMT2, FGD3, FGF11, FGFR1OP2, FHAD1, FIS1, FKBP10,
FKBP3, FKBP5, FLNB, FLT1, FLYWCH1, FMNL1, FMNL2, FMO2, FMO3, FMO5, FNDC5, FOS, FOSB, FOXA2, FOXF1, FOXJ1, FOXN3, FOXP4, FREM1, FSTL1, FSTL4, FZD3, G0S2, GABBR1, GABRA3,
GABRA5, GABRD, GABRG2, GAD1, GAD2, GADD45A, GALNT16, GALNT6, GALNT9, GALNTL6, GAP43, GAPDH, GCNT4, GDF10, GDF15, GEMIN7, GET4, GFAP, GFRA3, GIMAP4, GIMAP7, GIPC1, GJB2, GJC2, GLDC,
GLRB, GLRX5, GLYAT, GMIP, GNAI1, GNAI2, GNAS, GNB5, GNG13, GNG3, GNGT2, GOLGA4, GOLGA7B, GOLPH3, GOT1, GOT2, GPAM, GPER1, GPIHBP1, GPM6A, GPR101, GPR162, GPR17, GPR37, GPR37L1,
GPR61, GPRC5B, GPX1, GPX3, GPX4, GRAP, GRAPL, GRIA1, GRIA2, GRIA3, GRID1, GRID2IP, GRIK2, GRIK4, GRIN1, GRIPAP1, GRM2, GRM3, GRM7, GTF2A2, H3-3A, H3-5, HACD1, HACL1, HAP1,
HAPLN2, HAPLN4, HBP1, HEPACAM, HERPUD1, HERPUD2, HES1, HK3, HLA-DOA, HLX, HMCN2, HNRNPA2B1, HNRNPA3, HOXB2, HP1BP3, HPCA, HPCAL4, HPD, HPX, HSD17B4, HSPB1, HYAL1, HYAL2, HYDIN, ID1,
ID2, IDH3A, IDNK, IER3, IFI30, IFT122, IFT88, IGFBP3, IGFBP5, IGFBP6, IGSF1, IGSF21, IGSF8, IKBKE, IL16, IL21R, IL7R, ILDR2, IMPA1, IMPDH1, INF2, INPP5J, INTS5, IP6K2, IPCEF1,
IQSEC3, IRF2BP2, IRX3, IRX5, ISLR, ITIH3, ITIH4, ITK, IVNS1ABP, JADE2, JAG2, JAKMIP2, JAKMIP3, JPH3, JPH4, JUN, JUNB, KCNA1, KCNA2, KCNAB2, KCNC1, KCND2, KCNH1, KCNIP2, KCNJ10,
KCNJ16, KCNJ9, KCNK2, KCNK9, KCNMA1, KIF1A, KIF21B, KIF5A, KIFC2, KIRREL3, KLF2, KLF6, KLK1, KLK7, KMT2C, KRT13, KRT4, KYAT1, L1CAM, LAMC1, LAMP5, LBP, LCK, LCT, LDB2,
LEF1, LENG8, LEPR, LGALS3, LHFPL4, LIME1, LINC02210-CRHR1, LLGL2, LMNA, LMO1, LMO3, LMTK1, LMTK2, LONRF2, LOX, LOXHD1, LOXL1, LPIN1, LRFN4, LRFN5, LRP10, LRP11, LRP2, LRRC23, LRRC36,
LRRC55, LRRC56, LRRC8A, LRRC9, LRRN1, LRRN4, LRRTM1, LTBP3, LTO1, LUM, LUZP2, LY6D, MAGEE1, MAL, MALSU1, MAP1A, MAP1LC3A, MAP2, MAP3K14, MAP3K19, MAPK1, MAPK11, MAPK15, MAPK4, MAPK8IP2,
MAPK8IP3, MARF1, MAST1, MATN2, MBOAT2, MBP, MC5R, MCEMP1, MCF2L, MED11, MED21, MED25, MED30, MEIS2, METRNL, MFAP2, MFAP4, MFNG, MGAT3, MGAT4B, MGLL, MGRN1, MICAL2, MICALL1, MICOS10,
MIF4GD, MIGA1, MIMS2, MINAR2, MINK1, MLC1, MMD2, MMP15, MMP2, MMP7, MNS1, MOBP, MOG, MOGAT1, MOGAT2, MPC2, MPND, MPO, MPPED1, MPV17L2, MPZ, MRC2, MROH9, MRPL14, MRPL52,
MRPL53, MRPL57, MRPL9, MT-ATP6, MT-ATP8, MT-CO1, MT-CO2, MT-CO3, MT-CYB, MT-ND1, MT-ND2, MT-ND3, MT-ND4, MT-ND4L, MT-ND5, MT1X, MT2A, MT3, MTLN, MTPN, MTTP, MTUS1, MTUS2, MUC20, MUCL3,
MXD3, MYADM, MYB, MYBBP1A, MYCBP, MYCL, MYCLP1, MYO1C, MYT1, MYT1L, NALCN, NANS, NAP1L2, NAP1L5, NAPA, NCAM1, NCAN, NCDN, NCR1, NDRG4, NDUFA2, NDUFA3, NDUFA7, NDUFB6, NDUFC1,
NDUFS6, NELL2, NEU3, NEURL2, NEURL4, NFKBIA, NID1, NLGN2, NLGN3, NME5, NME9, NOG, NOL4, NOS2, NOSTRIN, NOTUM, NPHP3, NPNT, NPPA, NPY, NR1D1, NR4A1, NRARP, NREP, NRIP3,
NRN1, NRSN2, NRXN3, NSF, NSG1, NT5DC2, NTSR2, NUDT14, NUP210, NXPE4, OBSL1, ODAD1, ODAD3, OGDHL, OGT, OLAH, OLFM1, OLFM4, OLFML2B, OMG, OPRL1, OST4, P2RY2, P3H1, P3H3,
P3H4, PACRG, PACSIN1, PAK1, PAK5, PALM, PAQR6, PAQR8, PARD3B, PARM1, PAX6, PCBP3, PCDH10, PCDH7, PCDHAC2, PCDHGB7, PCNX2, PCP4, PCSK1N, PDE1B, PDE4DIP, PDE7A, PDGFRA, PDLIM3, PDLIM7,
PDZD4, PDZK1, PDZK1P1, PEG3, PELI2, PELO, PET100, PFKP, PFN1, PGM5, PGR, PHACTR3, PHF24, PHLDA1, PHYHIP, PI16, PI4KA, PIANP, PIGF, PIGM, PIK3CD, PIM2, PIM3, PIN1, PKHD1L1,
PLA2G4E, PLAAT1, PLCB2, PLD5, PLK3, PLK5, PLOD1, PLP1, PLPPR4, PLS3, PLTP, PLVAP, PLXNA3, PMEPA1, PNISR, PNMA8B, PNN, PNPLA3, POGLUT2, POLR1H, POLR2K, POLR2L, POMP, PON1, POR,
POSTN, POU2AF1, PPBP, PPDPF, PPFIA2, PPIC, PPIL6, PPP1R14C, PPP1R15A, PPP1R36, PPP1R3C, PPP1R9B, PPP2R2C, PPP6R2, PRDM4, PREPL, PRG2, PRKAR1B, PRKCG, PRKCH, PRKCQ, PRMT1, PRRC2B, PRRT2, PRSS8,
PSAT1, PSCA, PSD2, PSMA4, PSPH, PTGDS, PTGS1, PTN, PTP4A3, PTPDC1, PTPN5, PTPRZ1, PUM1, PXDN, PYGB, PZP, QARS1, QPCT, RAB11A, RAB11B, RAB2A, RAB33A, RAB37, RAB39B, RAB3A,
RAC2, RACK1, RAD23B, RAP1B, RAP1BL, RAP1GAP2, RAPGEF3, RAPGEF4, RAPGEFL1, RASAL3, RASGRP1, RASL10B, RASSF2, RAVER2, RBIS, RBM24, REC8, REG1A, REG1B, REG4, RELN, RERE, RESP18, RET, RGCC,
RGN, RGS1, RGS2, RGS22, RGS5, RGS7, RHBDF1, RHOB, RHOBTB2, RHOT1, RIMBP2, RIMS3, RIPOR2, RMDN2, RND3, RNF125, RNF157, RNF182, ROMO1, RPH3A, RPL11, RPL13, RPL23, RPL3, RPL35A,
RPL9, RPLP0, RPLP0P6, RPS14, RPS24, RPS28, RPS3A, RRAGD, RSL24D1, RSPH4A, RTF1, RTN1, RTN4, RUNDC3A, S100A5, S100B, S1PR1, SALL1, SALL3, SAP18, SAT1, SBDS, SCAMP5, SCARB1, SCG2,
SCG3, SCGB3A2, SCGN, SCML4, SCN2B, SCRN1, SCRT1, SEC13, SEC61A2, SEC61B, SELENOF, SEMA4F, SEMA4G, SEPTIN6, SERPINA3, SERPINC1, SERPIND1, SERPINE1, SERPINF1, SERPINH1, SERPINI1, SEZ6, SEZ6L2, SFRP2, SFTA2,
SGCE, SGK1, SH3BGR, SH3BP5, SH3GL2, SHANK1, SHANK2, SHC3, SHMT2, SIK1, SKAP2, SKIDA1, SLC12A1, SLC13A3, SLC17A7, SLC1A2, SLC1A3, SLC22A8, SLC30A3, SLC32A1, SLC38A3, SLC39A4, SLC43A2, SLC45A1, SLC4A10,
SLC4A4, SLC4A8, SLC51B, SLC6A1, SLC6A11, SLC6A13, SLC6A15, SLC6A17, SLC6A7, SLC7A5, SLCO1A2, SLCO2A1, SLIRP, SLITRK1, SLITRK2, SLITRK4, SMAD6, SMARCA4, SMARCAD1, SMCO4, SMIM1, SMIM24, SMIM8, SNAI1, SNAI2,
SNAP25, SNAP91, SNCAIP, SNCB, SNCG, SNPH, SNTG2, SNU13, SOCS3, SOD1, SOX8, SPAG17, SPAG6, SPAG8, SPARC, SPATA17, SPATA25, SPCS1, SPCS3, SPHKAP, SPI1, SPOCK1, SPOCK2, SPOCK3, SPON2,
SPRY1, SPRY2, SPTAN1, SPTB, SPTBN2, SPTLC3, SRCIN1, SRF, SRGAP2, SRGAP3, SRPK1, SRRM2, SRRM3, SRXN1, SSH1, ST8SIA3, STAC2, STEAP4, STK32C, STMN2, STMN3, STMND1, STOML3, STPG1, STX1B,
STXBP1, SUB1, SUGCT, SULT4A1, SUMO2, SUSD4, SUSD6, SV2A, SV2B, SVOP, SYN1, SYN2, SYNE1, SYNGR1, SYNGR2, SYNGR3, SYNPR, SYP, SYPL1, SYT1, SYT11, SYT12, SYT5, SYT9, TAC1,
TAF15, TAFA5, TAGLN3, TAPT1, TBC1D10C, TBC1D19, TBC1D9B, TBX18, TBX2, TBX21, TBXT, TCAP, TCEAL8, TEK, TEKT2, TEKT4, TEKT5, TENM2, TENT5C, TFG, TGDS, TGFB3, TH, THY1, TIMM17B,
TIMP4, TJAP1, TLCD3B, TLE2, TLE5, TM6SF2, TMBIM4, TMED2, TMEM100, TMEM106C, TMEM11, TMEM130, TMEM132C, TMEM160, TMEM191B, TMEM191C, TMEM229A, TMEM232, TMEM240, TMEM243, TMEM259, TMEM273, TMEM35A, TMEM38A, TMEM50A,
TMEM64, TMEM86A, TMPPE, TMX4, TNNT1, TNPO2, TOM1L2, TOMM22, TOMM7, TPRG1L, TPST2, TRAF3IP3, TRAF4, TRANK1, TRIB1, TRIM3, TRIM35, TRIM9, TRPM3, TSNAXIP1, TSPAN1, TSPAN13, TSPAN32, TSPAN6, TSPO,
TSPYL2, TSPYL4, TSSC4, TST, TTBK1, TTC12, TTC21A, TTC3, TTC9B, TTLL3, TTR, TTYH1, TUB, TUBA1A, TUBA4A, TUBA8, TUBB2A, TUBB4A, TUBB4B, TUFT1, TXN, UBASH3B, UBE2A, UBE2B, UBE2D2,
UBE2N, UBE2NL, UBE2QL1, UCHL1, UMOD, UNC119, UNC79, UPK1B, UPK3B, UQCR11, URM1, USP11, VAMP1, VAPB, VASH1, VAT1L, VIL1, VIPR1, VIT, VPS29, VPS37B, VSTM2L, VWA3A, VWA5B1, VWA5B2,
WASF1, WBP1, WDFY1, WDFY4, WDR86, WDR93, WFDC1, WHRN, WNT2, WNT2B, WT1, WTAP, WTIP, XPNPEP2, YIPF4, YPEL3, YPEL4, ZAP70, ZBBX, ZBTB4, ZBTB7B, ZFP36, ZFP36L1, ZFYVE28, ZG16,
ZMYND10, ZNF483, ZNF750, ZNF804A

Study: PMC9181267
